Compounds and their targets, Probes & Drugs
Organism: Homo sapiens

PD084570: HDAC7 (biochemical pActivity 5.12); HDAC1 (biochemical pActivity 7.17)
Biphenyl-3-carboxylic acid hydroxyamide: HDAC8 (biochemical pActivity 4.7); ALOX5 (cellular pActivity 5.22)
Quinaldichydroxamic acid: HDAC8 (biochemical pActivity 5.09)
N-hydroxy-3-phenoxybenzamide: HDAC8 (biochemical pActivity 5.18)
FT895: HDAC8 (biochemical pActivity 5.25; cellular pActivity 5.04); HDAC11 (biochemical pActivity 8.17; cellular pActivity 8.52)
PD119863: HDAC8 (biochemical pActivity 5.43); HDAC6 (biochemical pActivity 6.42)
PD081545: HDAC8 (biochemical pActivity 5.72); HDAC1 (biochemical pActivity 8.39)
N-hydroxy-7-oxo-7-phenylheptanamide: HDAC8 (biochemical pActivity 5.82); HDAC1 (biochemical pActivity 6.3)
PD081623: HDAC8 (biochemical pActivity 5.94); HDAC2 (biochemical pActivity 5.83); HDAC6 (biochemical pActivity 7.4)
PD218904: HDAC8 (biochemical pActivity 6.21); HDAC6 (biochemical pActivity 5.89); HDAC1 (biochemical pActivity 5.01)
PD129777: HDAC8 (biochemical pActivity 6.3)
PD128293: HDAC8 (biochemical pActivity 6.39); HDAC1 (biochemical pActivity 4.95); HDAC6 (biochemical pActivity 7.68; cellular pActivity 6.28)
PD173387: HDAC8 (biochemical pActivity 6.43; cellular pActivity 6.29)
PD083930: HDAC8 (biochemical pActivity 6.51); HDAC6 (biochemical pActivity 8.43); HDAC1 (biochemical pActivity 7.26)
N-hydroxy-4-(naphthalen-1-yl)benzamide: HDAC8 (biochemical pActivity 6.52); HDAC6 (biochemical pActivity 4.26); ALOX5 (cellular pActivity 6.74)
TH34: HDAC8 (biochemical pActivity 6.58); HDAC1 (cellular pActivity 4.66); HDAC6 (cellular pActivity 5.29)
SB-623: HDAC8 (biochemical pActivity 6.59); HDAC1 (biochemical pActivity 7.14)
Ebselen Oxide: HDAC8 (biochemical pActivity 6.7)
PD128656: HDAC8 (biochemical pActivity 6.75); HDAC1 (biochemical pActivity 4.13); HDAC6 (biochemical pActivity 7.77; cellular pActivity 6.52)
PD216719: HDAC8 (biochemical pActivity 7.15)
N-hydroxy-9-oxo-9-phenylnonanamide: HDAC8 (biochemical pActivity 7.19); HDAC1 (biochemical pActivity 6.87)
PD134157: HDAC8 (biochemical pActivity 7.28); HDAC1 (cellular pActivity 7.37); HDAC6 (cellular pActivity 8.55)
PD081051: HDAC8 (biochemical pActivity 7.42); HDAC4 (biochemical pActivity 9.27); HDAC2 (biochemical pActivity 9.6)
PD082650: HDAC8 (biochemical pActivity 7.72); HDAC2 (biochemical pActivity 9.29); HDAC4 (biochemical pActivity 5.61)
PD085132: HDAC8 (biochemical pActivity 8.32); HDAC4 (biochemical pActivity 6.12); HDAC2 (biochemical pActivity 9.66)
PD082947: HDAC8 (biochemical pActivity 8.46); HDAC4 (biochemical pActivity 8.56); HDAC2 (biochemical pActivity 9.09)
PD081295: HDAC8 (biochemical pActivity 8.62); HDAC2 (biochemical pActivity 9.92); HDAC4 (biochemical pActivity 5.08)
PD128330: HDAC8 (biochemical pActivity 9.1); HDAC1 (biochemical pActivity 5.37); HDAC6 (cellular pActivity 5.92)
PD184004: HDAC8 (cellular pActivity 4.96); HDAC1 (cellular pActivity 6.84); HDAC2 (cellular pActivity 6.84)
PD084826: HDAC8 (cellular pActivity 5.15); HDAC1 (cellular pActivity 7.23); HDAC2 (cellular pActivity 7.23)
AZITHROMYCINARYLALKYLHYDROXAMIC ACID: HDAC8 (cellular pActivity 5.17); HDAC1 (cellular pActivity 6.97); HDAC2 (cellular pActivity 6.97)
PD080761: HDAC8 (cellular pActivity 5.17); HDAC1 (cellular pActivity 7.14); HDAC2 (cellular pActivity 7.14)
PD084549: HDAC8 (cellular pActivity 5.23); HDAC1 (cellular pActivity 7.25); HDAC2 (cellular pActivity 7.25)
PD216416: HDAC8 (cellular pActivity 5.32)
PD081721: HDAC8 (cellular pActivity 5.32); HDAC1 (cellular pActivity 7.35); HDAC2 (cellular pActivity 7.35)
PD084990: HDAC8 (cellular pActivity 5.33); HDAC1 (cellular pActivity 7.04); HDAC2 (cellular pActivity 7.04)
PD084352: HDAC8 (cellular pActivity 5.4); HDAC1 (cellular pActivity 7.43); HDAC2 (cellular pActivity 7.43)
PD082997: HDAC8 (cellular pActivity 5.43); HDAC1 (cellular pActivity 7.05); HDAC2 (cellular pActivity 7.05)
PD185009: HDAC8 (cellular pActivity 5.63); HDAC1 (cellular pActivity 6.96); HDAC2 (cellular pActivity 6.96)
PD084184: HDAC8 (cellular pActivity 5.76); HDAC6 (cellular pActivity 7.07)
